# Adrenal Hyperplasia 2

Organism: Homo sapiens
Source: Rat Genome Database disease ontology annotations
Evidence codes: EXP inferred from experiment; IAGP association of genotype and phenotype

Genes annotated directly (1):
- HSD3B2 (hydroxy-delta-5-steroid dehydrogenase, 3 beta- and steroid delta-isomerase 2): EXP from CTD PMID:25526675; IAGP from ClinVar; IAGP from OMIM; 13 more

Identifier: DOID:9005105
Synonyms: 3 alpha beta-HSD deficiency; 3 alpha beta-hydroxysteroid dehydrogenase deficiency; 3 alpha beta-hydroxysteroid dehydrogenase, type 2, deficiency of; 3 Beta-Hsd Deficiency; 3beta-Hsd Deficiency; 3beta-Hsd Deficiency Congenital Adrenal Hyperplasia
Parent terms: is a congenital adrenal hyperplasia
